Gene list: CATSPERD
Species: Homo sapiens
Database: Harmonizome dataset Pathway Commons Protein-Protein Interactions
Description: catsper channel auxiliary subunit delta.  (NCBI Entrez Gene Database, 257062)
Link: http://www.ncbi.nlm.nih.gov/gene/257062
Set type: interacting protein
Association: protein-protein associations from low-throughput or high-throughput protein-protein interaction data
Measurement: association by data aggregation

Genes (99):
- SYT5 (synaptotagmin 5)
- TNNT2 (troponin T2, cardiac type)
- TPM4 (tropomyosin 4)
- TMOD1 (tropomodulin 1)
- PPFIA1 (PPFI scaffold protein A1)
- MYL12B (myosin light chain 12B)
- VIM (vimentin)
- TSPOAP1 (TSPO associated protein 1)
- RHO (rhodopsin)
- MYL9 (myosin light chain 9)
- MYL1 (myosin light chain 1)
- RASGRP1 (RAS guanyl releasing protein 1)
- ITGB5 (integrin subunit beta 5)
- GRIN2B (glutamate ionotropic receptor NMDA type subunit 2B)
- PYGM (glycogen phosphorylase, muscle associated)
- MYL4 (myosin light chain 4)
- CAMK2D (calcium/calmodulin dependent protein kinase II delta)
- DLG4 (discs large MAGUK scaffold protein 4)
- GRIN2A (glutamate ionotropic receptor NMDA type subunit 2A)
- GRIN2C (glutamate ionotropic receptor NMDA type subunit 2C)
- MYL6 (myosin light chain 6)
- AKAP9 (A-kinase anchoring protein 9)
- SORBS3 (sorbin and SH3 domain containing 3)
- MYH3 (myosin heavy chain 3)
- DMD (dystrophin)
- PPFIA4 (PPFI scaffold protein A4)
- TNNC1 (troponin C1, slow skeletal and cardiac type)
- MYH6 (myosin heavy chain 6)
- ACTA2 (actin alpha 2, smooth muscle)
- CAMK2G (calcium/calmodulin dependent protein kinase II gamma)
- RASGRF2 (Ras protein specific guanine nucleotide releasing factor 2)
- TNNC2 (troponin C2, fast skeletal type)
- PLA2G4A (phospholipase A2 group IVA)
- CPLX1 (complexin 1)
- PYGB (glycogen phosphorylase B)
- RAB3A (RAB3A, member RAS oncogene family)
- PPFIA3 (PPFI scaffold protein A3)
- MYBPC1 (myosin binding protein C1)
- VAMP2 (vesicle associated membrane protein 2)
- CNGA1 (cyclic nucleotide gated channel subunit alpha 1)
- TCAP (titin-cap)
- MYH8 (myosin heavy chain 8)
- CAMK2B (calcium/calmodulin dependent protein kinase II beta)
- RASGRP4 (RAS guanyl releasing protein 4)
- NFATC1 (nuclear factor of activated T cells 1)
- RASGRF1 (Ras protein specific guanine nucleotide releasing factor 1)
- NRF1 (nuclear respiratory factor 1)
- SLC17A7 (solute carrier family 17 member 7)
- CAMK2A (calcium/calmodulin dependent protein kinase II alpha)
- NEB (nebulin)
- TNNI2 (troponin I2, fast skeletal type)
- CALD1 (caldesmon 1)
- RIMS1 (regulating synaptic membrane exocytosis 1)
- PPFIA2 (PPFI scaffold protein A2)
- MYH11 (myosin heavy chain 11)
- PYGL (glycogen phosphorylase L)
- ACTG2 (actin gamma 2, smooth muscle)
- MYL6B (myosin light chain 6B)
- PRKCD (protein kinase C delta)
- PRKCB (protein kinase C beta)
- MYL3 (myosin light chain 3)
- ACTN3 (actinin alpha 3)
- STXBP1 (syntaxin binding protein 1)
- PPP3CA (protein phosphatase 3 catalytic subunit alpha)
- MYBPC2 (myosin binding protein C2)
- PRKCA (protein kinase C alpha)
- TNNT1 (troponin T1, slow skeletal type)
- CALM1 (calmodulin 1)
- CNGB1 (cyclic nucleotide gated channel subunit beta 1)
- TNNT3 (troponin T3, fast skeletal type)
- STX1A (syntaxin 1A)
- PPP3R1 (protein phosphatase 3 regulatory subunit B, alpha)
- PXN (paxillin)
- GRIN1 (glutamate ionotropic receptor NMDA type subunit 1)
- SYT1 (synaptotagmin 1)
- PPP3CB (protein phosphatase 3 catalytic subunit beta)
- LMOD1 (leiomodin 1)
- GRIN2D (glutamate ionotropic receptor NMDA type subunit 2D)
- TPM1 (tropomyosin 1)
- NFATC3 (nuclear factor of activated T cells 3)
- ACTN2 (actinin alpha 2)
- SORBS1 (sorbin and SH3 domain containing 1)
- NFATC2 (nuclear factor of activated T cells 2)
- TPM3 (tropomyosin 3)
- NEFL (neurofilament light chain)
- TTN (titin)
- DES (desmin)
- VCL (vinculin)
- TNNI1 (troponin I1, slow skeletal type)
- UNC13B (unc-13 homolog B)
- TNNI3 (troponin I3, cardiac type)
- MYBPC3 (myosin binding protein C3)
- TPM2 (tropomyosin 2)
- MYL2 (myosin light chain 2)
- RASGRP2 (RAS guanyl releasing protein 2)
- PRKCZ (protein kinase C zeta)
- ITGA1 (integrin subunit alpha 1)
- TLN1 (talin 1)
- SNAP25 (synaptosome associated protein 25)
